microRNA set: protein localization to cytoplasmic stress granule
Species: Homo sapiens
Database: miEAA, miRPathDB GO Biological process mature

microRNAs (1):
hsa-miR-25-3p
